GO term: DNA 5'-adenosine monophosphate hydrolase activity
Species: Xenopus laevis
Database: Gene Ontology annotations
Description: Catalysis of the reactions: a 5'-end adenosine-5'-diphospho-5'-2'-deoxyribonucleoside-DNA + H2O = a 5'-end 5'-phospho-2'-deoxyribonucleoside-DNA + AMP + 2 H+; and: a 5'-end adenosine-5'-diphospho-5'-ribonucleoside-2'-deoxyribonucleotide-DNA + H2O = a 5'-end 5'-phospho-ribonucleoside-2'-deoxyribonucleotide-DNA + AMP + 2 H+. Nucleophilic release of a covalently linked adenylate residue from a DNA strand, leaving a 5' phosphate terminus.
Identifier: GO:0033699
Synonyms: DNA 5'-adenylate hydrolase activity
Parent terms: is a pyrophosphatase activity
Aspect: molecular function
Evidence codes: IEA electronic annotation

Genes annotated directly (1):
- aptx.L (aprataxin L homeolog): enables, IEA
